Organism: Homo sapiens
Source: Enrichr library Rummagene kinases
Set type: gene sets mined from supplementary tables of open-access papers
Resource: https://rummagene.com/

Genes (1525):
ABCA2, ABCA4, ABHD11, ABI1, ABL2, ACAA2, ACAP3, ACIN1, ACP5, ACSL5, ACTBL2, ACTR3, ACTR3B, ACVR1C, ACVR2B, ACY3, ADAM12, ADAM8, ADAMTS12, ADAMTS14, ADAMTS17, ADAMTS4, ADAP1, ADAR, ADARB1,
ADCY3, ADCY7, ADGRF4, ADORA2B, ADRA2C, AEBP1, AFAP1, AFDN, AGAP3, AHDC1, AHR, AJAP1, AJUBA, AKAP13, AKIRIN2, AKNA, AKT3, ALCAM, ALKAL1, ALKAL2, ALOX15B, ALOX5, ALOX5AP, AMH, AMPD2,
AMY1A, AMY1B, AMY1C, AMY2A, AMY2B, ANG, ANGPTL2, ANGPTL4, ANGPTL6, ANKH, ANKLE2, ANKRD13B, ANKRD22, ANLN, ANO6, ANO8, ANPEP, ANXA1, ANXA2, ANXA2P2, ANXA4, AP3S1, APEX1, APOBR, APOC1,
APOC2, APOC4, APOL1, APOL2, APOL6, AQP5, AREG, ARHGAP10, ARHGAP17, ARHGAP27, ARHGAP44, ARHGAP45, ARHGEF12, ARHGEF17, ARHGEF26, ARID3A, ARID5B, ARL11, ARL13B, ARPC1B, ARRB1, ARRB2, ARSJ, ASAP1, ASAP2,
ASB4, ASCC1, ASCL4, ASIC2, ASPHD2, ASPM, ATF6B, ATG9B, ATP10A, ATP2B4, ATP6V0A2, ATP8A2, ATXN7L3, AURKB, AURKC, AVPI1, AXL, B3GNT3, B4GALNT3, B4GALT5, BACE2, BACH1, BACH2, BAG3, BASP1,
BATF, BATF3, BBS9, BCAT1, BCL3, BCL9, BCL9L, BCR, BDNF, BEAN1, BEND6, BICD1, BIRC5, BMAL1, BMAL2, BMI1, BNC1, BORCS5, BPGM, BPIFB1, BRINP2, BTBD10, BTG3, C1QA, C1QB,
C1QC, C1QL2, C1QTNF1, C1QTNF6, C1RL, C2, C2CD4B, C3, C3AR1, C4A, C4B, C4B_2, C5AR1, CA3, CACNG4, CACUL1, CAD, CALHM1, CALML3, CAMK1G, CAMK2A, CAMSAP1, CAMTA1, CAPG, CAPN1,
CAPN2, CAPRIN1, CARD11, CARD6, CARD9, CASP1, CASP7, CASP8, CAST, CATSPER1, CATSPERG, CAVIN1, CBL, CBLN1, CBLN3, CBX3, CCDC148, CCDC185, CCDC61, CCDC62, CCDC85B, CCDC88B, CCDC88C, CCHCR1, CCL17,
CCL18, CCL2, CCL22, CCL3, CCL3L1, CCL3L3, CCN4, CCNA1, CCR1, CCR10, CCR8, CCRL2, CD101, CD109, CD163, CD180, CD200, CD274, CD300LB, CD300LF, CD33, CD37, CD4, CD40, CD52,
CD53, CD68, CD70, CD74, CD82, CD86, CD9, CDC14A, CDC16, CDC25B, CDC42BPA, CDC42BPB, CDC42EP1, CDC42EP3, CDC42EP5, CDCP1, CDH11, CDH22, CDK17, CDK2, CDK5R1, CDKAL1, CDSN, CDYL, CEACAM1,
CEACAM21, CEACAM5, CEACAM6, CEACAM7, CELSR2, CELSR3, CEMIP, CENPF, CFB, CFTR, CGAS, CGN, CH25H, CHD1L, CHGB, CHI3L1, CHKB, CHN1, CHRDL2, CHRNA1, CHRNA5, CHRNA6, CHRNE, CHTF18, CIITA,
CIZ1, CLCF1, CLDN10, CLDN11, CLDN14, CLDN3, CLDN6, CLEC5A, CLIP2, CLPX, CLU, CMTM7, CMTM8, CNIH3, CNN3, COL11A1, COL1A1, COL22A1, COL5A1, COL5A2, COL6A3, COL7A1, COLGALT1, COMMD3-BMI1, COMP,
CORO1A, COX6B2, CPLX2, CPNE4, CPNE9, CPSF1, CRACD, CRACR2A, CREB5, CRLF1, CRLS1, CRMP1, CROCC, CRTC1, CRTC2, CRYBB1, CRYGN, CSAD, CSE1L, CSF1, CSF1R, CSF2RB, CSF3R, CSGALNACT2, CSK,
CSNK1A1, CSNK1E, CSNK1G2, CST5, CST6, CTF1, CTHRC1, CTSC, CTTNBP2NL, CX3CR1, CXCL1, CXCL14, CXCL2, CXCL3, CXCL5, CXCL6, CYFIP1, CYP1B1, CYP26A1, CYP2S1, CYP51A1, CYSRT1, CYTH4, DAG1, DALRD3,
DAPP1, DBF4, DBNL, DCAF15, DCDC2, DCK, DCLRE1B, DCSTAMP, DDAH2, DDO, DDX54, DDX60, DEPDC1B, DEPP1, DGCR2, DGKA, DGKH, DHRS9, DIAPH1, DIAPH3, DKKL1, DLC1, DLX3, DNAJC5B, DNM3,
DNMT3A, DOCK3, DOHH, DOK1, DOK2, DOK7, DPYD, DPYSL2, DPYSL4, DRAM1, DRAP1, DRD2, DSC2, DSC3, DSE, DSP, DST, DUSP8, DVL2, DVL3, DYNC1H1, DYNLL1, DZIP1, E2F8, EBI3,
ECD, EFHD1, EFR3A, EGFR, EHBP1L1, EHF, EHMT2, EIF3B, EIF3H, EIF4E3, EIF4G1, ELF3, ELF5, ELFN2, ELK3, ELL, ELOVL7, ELP2, EMB, EMILIN1, EMP2, EN1, ENTPD2, ENTPD3, EPHA4,
EPHX3, EPPK1, EPRS1, EPS8L2, EPSTI1, ERBB3, EREG, ERGIC1, ERICH3, ERMAP, ESCO2, ESR1, ESRP2, ESYT1, ETS1, ETV6, EVA1A, EXOC4, EXPH5, EXTL1, F11R, F2RL1, F7, FABP3, FADS3,
FAM117B, FAM131A, FAM20A, FAM20C, FANCE, FAP, FARP1, FBN2, FBRSL1, FBXL19, FBXL6, FBXO21, FBXO28, FCER1A, FCER1G, FCGR2A, FCHO1, FCHSD1, FCN1, FCN2, FCRLB, FERMT3, FEZ2, FFAR1, FGF2,
FGF9, FGFBP1, FGFRL1, FGR, FHIP2A, FHL3, FLOT1, FMNL1, FMNL2, FNDC11, FOXA1, FOXA3, FOXK1, FOXL1, FRMD5, FSTL3, FUCA1, FUOM, FURIN, FUT2, FUT2BP, FUT7, FXYD3, FZD6, G0S2,
GABRP, GAL3ST4, GALNT2, GALNT3, GAP43, GAS2L1, GATA3, GBGT1, GDF1, GFAP, GGA1, GGH, GJB2, GJB4, GLDN, GLIS2, GLRX, GLS, GNA15, GNAI2, GNAO1, GNAZ, GNB1L, GNB4, GNL1,
GNPNAT1, GPD2, GPNMB, GPR153, GPR161, GPR37, GPR55, GPR68, GPR87, GPSM3, GRAMD2B, GRB2, GREB1, GRIA2, GRID2IP, GRK6, GRM2, GRM5, GSN, GTPBP1, GUCD1, GUCY1A1, GXYLT1, H2AC25, H2BC26,
HAPLN3, HAVCR2, HBEGF, HCK, HDC, HDGF, HEYL, HFE, HGFAC, HGSNAT, HIF1A, HIPK2, HJURP, HK3, HLA-DMA, HLA-DOA, HLA-DOB, HLA-DQA1, HLA-DQA2, HLA-DQB1, HLA-DQB2, HLA-DRA, HMGA1, HNF1B, HNRNPA1,
HNRNPA1L2, HNRNPA1L3, HNRNPC, HNRNPCL1, HNRNPCL2, HNRNPCL4, HNRNPF, HNRNPUL1, HOXA10, HOXB2, HOXB5, HOXB6, HOXC10, HOXD1, HOXD3, HOXD9, HPCA, HPS3, HPSE, HS3ST1, HS3ST6, HSF2BP, HSH2D, HTRA4, HYAL3,
IER3, IFIT2, IFIT3, IFNAR2, IFNGR1, IFNGR2, IGF1R, IGFBP4, IGFBP5, IGFL2, IGFL3, IGFL4, IGFLR1, IGSF21, IGSF6, IGSF9, IKBIP, IKZF3, IL11, IL12RB1, IL15RA, IL1R2, IL1RN, IL22RA2, IL23A,
IL24, IL27RA, IL36R, IL4I1, IL4R, INA, INAVA, INHBA, INHBB, INPP4A, INPP5D, INPP5F, INSYN2A, INTS4, INTS5, IQSEC3, IRF9, IRS2, IRX2, ISLR2, ITGA11, ITGAM, ITGAX, ITGB1, ITGB2,
ITGB4, ITGB6, ITGB7, ITGB8, ITIH2, ITPKC, ITPRIPL1, ITPRIPL2, IVL, IWS1, JAG1, JAK1, JAK3, JAML, JPH1, JPH3, JPH4, JUP, KANK2, KCNAB2, KCNG1, KCNJ15, KCNJ5, KCNK6, KCNK7,
KCNN4, KCP, KCTD12, KCTD17, KCTD5, KHDC4, KHNYN, KIAA1217, KIAA1549L, KIF14, KIFC1, KLF12, KLF16, KLF5, KLHL38, KLHL5, KLK11, KLK5, KLK6, KLK7, KLK8, KRT13, KRT16, KRT17, KRT18,
KRT19, KRT23, KRT6A, KRT6B, KRT6C, KRT79, KRT80, KTI12, LACTB2, LAIR1, LAIR2, LAMA1, LAMB1, LAPTM5, LAT2, LCN6, LCP1, LCP2, LDHA, LDLR, LEF1, LENG9, LGALS1, LGALS12, LGALS3,
LGALS8, LGALS9, LGALS9B, LGALS9C, LHX6, LIF, LIG1, LIMA1, LIMD2, LIPA, LLGL1, LMNA, LMO4, LMTK3, LOX, LOXL1, LRFN4, LRRC25, LRRC41, LRRC61, LRRN4, LSM7, LTB, LTBP1, LTBP3,
LY6D, LY6E, LY6G6C, LY86, LYN, LYNX1, LYNX1-SLURP2, LYPD1, LYPD3, LYPD5, LYSMD4, MAB21L4, MACC1, MACF1, MAD1L1, MAD2L1, MAFF, MAG, MAML1, MAN2B1, MAP2, MAP3K1, MAP3K12, MAP3K3, MAP3K5,
MAP4, MAP4K1, MAP7D1, MAPKAPK5, MARCO, MARVELD1, MAT2B, MBD4, MBOAT2, MC1R, MCMBP, MCUB, MDFIC, MED15, MEDAG, MEIS3, MEIS3P1, MEIS3P2, MELTF, METAP2, MEX3A, MGAT3, MGLL, MICA, MICAL1,
MICAL2, MICB, MICU3, MIDN, MISP, MKNK1, MKX, MLXIPL, MMP12, MMP14, MMP7, MNDA, MOB3A, MOCOS, MORF4L1, MPZL3, MRPS23, MRPS6, MS4A2, MS4A4A, MS4A4E, MS4A6A, MS4A6E, MSLN, MSR1,
MST1R, MTA1, MTHFD1, MTHFD2, MUC1, MUC20, MUC4, MUCL3, MX1, MX2, MXRA8, MYD88, MYH9, MYL11, MYL12A, MYL12B, MYL9, MYO1B, MYO1D, MYO1G, MYO7B, MYO9B, MYOF, MYRF, N4BP2L1,
NAALADL1, NABP1, NACAD, NAGA, NAGK, NAP1L1, NAPSA, NAV1, NAV2, NBAS, NBEAL2, NCAPH, NCF4, NCKAP1L, NCOA7, NCOR2, NCSTN, NDFIP2, NDOR1, NDUFAF6, NEDD4L, NELFB, NELL2, NET1, NEURL1,
NEURL3, NFE2L3, NFKBIE, NGFR, NHSL3, NIBAN1, NIBAN2, NIFK, NIPA2, NIPAL2, NIPAL4, NKD2, NKX2-8, NKX3-2, NLRC5, NLRP10, NLRP12, NLRP3, NOD2, NOTUM, NOXA1, NPAS3, NPC1, NPM1, NPM3,
NR2C2AP, NR2F1, NRBP2, NRIP1, NRM, NRP1, NRXN3, NT5E, NTAN1, NTNG2, NUB1, NUDCD3, NUMBL, NXF1, NXN, NXNL2, OAF, OAS1, OAS2, OASL, ODC1, OGFRL1, OLFML2A, OLR1, OPCML,
OPN3, OPN4, OPTN, OR13A1, OR5A1, OSBP2, OSBPL3, OSBPL5, OSBPL7, OSCAR, OSGIN2, OSM, OSMR, P2RY13, P2RY2, P2RY6, PABPC1L, PABPC4, PACS2, PACSIN3, PADI2, PALM, PALM3, PAM, PANK4,
PANX2, PAPLN, PAPPA, PARD3, PARP10, PARP4, PARVB, PARVG, PATJ, PBK, PCDH1, PCDHA11, PCDHA3, PCDHAC1, PCDHB14, PCDHB2, PCDHGA10, PCDHGA11, PCDHGB4, PCDHGB5, PCDHGB7, PCDHGC4, PCDHGC5, PCGF3, PDE1A,
PDE6A, PDIA2, PDLIM1, PDZRN4, PEAK1, PEG10, PELI1, PFKFB3, PFKFB4, PGR, PHACTR3, PHF19, PHLDB2, PHLDB3, PICALM, PIK3R5, PILRB, PIP4K2A, PIPOX, PITPNM1, PKD2L1, PKIB, PKM, PKP1, PKP2,
PLA2G2E, PLAC8, PLAUR, PLCB2, PLD4, PLEKHA6, PLEKHG4, PLEKHG6, PLEKHS1, PLIN5, PLPP4, PLPPR1, PLS1, PLSCR3, PLTP, PLXDC2, PLXNA1, PMM1, PNP, PNPLA2, PNPLA3, PNPLA6, PODNL1, POFUT4, POLD1,
POLE3, POLR1E, POLR3C, POSTN, PPAN, PPAN-P2RY11, PPDPF, PPHLN1, PPL, PPM1G, PPP1R18, PPP1R26, PPP1R9A, PPP2R3A, PPP3CA, PRAM1, PRDX6, PRICKLE1, PRKRA, PRNP, PRODH, PROSER2, PRR19, PRR5, PRR5L,
PRRC2A, PRSS12, PRSS21, PSG1, PSG3, PSG4, PSG6, PSG7, PSG8, PSG9, PSMB10, PSMB8, PSMB9, PSMG3, PSORS1C2, PSTPIP2, PTAFR, PTGS2, PTK6, PTPN6, PTPRE, PTPRF, PTPRG, PTPRH, PTPRK,
PTPRO, PTPRU, PUS1, PYHIN1, RAB11FIP1, RAB11FIP4, RAB31, RAB32, RAB35, RAB3B, RAB3C, RABIF, RAC1, RAC2, RACGAP1, RAD51B, RAET1E, RAET1G, RAET1L, RAI14, RAMP1, RAN, RANBP1, RANGAP1, RAP1GDS1,
RAP2A, RAP2B, RASAL1, RASGEF1A, RASGEF1B, RASGEF1C, RASGRF1, RASSF5, RASSF7, RBM17, RBM38, RBPMS, RCN3, REC8, RELB, RFC4, RFLNA, RGS12, RGS4, RHBDF2, RHEB, RIN2, RIPOR2, RNASE2, RNASE3,
RND3, RNF115, RNF125, RNF144A, RNF149, RNF183, RNF213, RNF39, RNF43, RNH1, ROR1, RP1, RPH3AL, RPL23A, RPL3, RPL34, RPL39L, RPLP1, RPS12, RPS18, RPS9, RRAGC, RRM1, RRM2, RRP1,
RSL1D1, RSPH14, RSPH9, RSPO1, RSPO4, RSRP1, RUBCNL, RUNX2, RUSC1, RXFP4, S100A10, S100A2, S100A3, S100A4, S100A6, S100A8, S100A9, S100B, S100Z, S1PR1, SACK1A, SACK1G, SACK1H, SAMD11, SBNO2,
SCARA3, SCD, SCN8A, SCNN1A, SCO2, SCRN1, SDK1, SDR16C5, SEC16A, SEH1L, SEL1L3, SELL, SELPLG, SEMA4B, SEMA4G, SEMA5A, SEMA7A, SERINC5, SERPINA1, SERPINB1, SERPINB2, SERPINB7, SETD7, SF3A2, SF3B3,
SFI1, SFN, SFTPB, SGMS1, SGMS2, SGPL1, SH3BP1, SH3BP2, SH3YL1, SHC4, SHF, SHFL, SHROOM3, SIAH2, SIGLEC14, SIGLEC15, SIGLEC5, SIGLEC6, SIK1, SINHCAF, SIX4, SKA3, SLAIN2, SLAMF8, SLAMF9,
SLC11A1, SLC12A7, SLC15A3, SLC16A1, SLC16A3, SLC17A9, SLC18A2, SLC18A3, SLC1A5, SLC20A1, SLC25A19, SLC25A24, SLC25A37, SLC26A2, SLC26A6, SLC27A6, SLC2A1, SLC2A14, SLC2A3, SLC2A6, SLC30A7, SLC34A2, SLC35D3, SLC35E4, SLC3A2,
SLC46A2, SLC49A3, SLC6A12, SLC6A6, SLC7A4, SLC7A5, SLC7A8, SLC8B1, SLC9B2, SLCO4A1, SLFN5, SLPI, SMARCB1, SMARCC1, SMC2, SMG6, SMIM24, SMURF1, SNAP25, SNAP29, SNCG, SNX27, SNX8, SNX9, SORCS2,
SOWAHA, SOX4, SP100, SP110, SPATA32, SPATA46, SPATC1L, SPATS2L, SPECC1, SPN, SPOCK2, SPOCK3, SPRED3, SPRR2A, SPRR2B, SPRR2D, SPRR2E, SPRR2F, SPRR2G, SPRR3, SPTLC2, SREBF2, SRGAP2, SRGAP3, SRM,
SRPK1, SSC5D, SSH1, ST6GALNAC5, STAC, STAC2, STAC3, STAT1, STAT3, STAT4, STAT5A, STK10, STK17B, STK24, STK35, STN1, STOM, STRADB, STYK1, SUFU, SULF2, SULT2B1, SUPT3H, SUSD4, SUSD6,
SVIL, SYF2, SYNGR3, SYNJ2, SYNPO, SYT1, SYT11, SYT12, SYT5, SYT8, SYTL2, TACSTD2, TAGLN2, TAGLN3, TANC1, TAP1, TAP2, TAPBP, TAS1R3, TAX1BP1, TBC1D10A, TBC1D23, TBC1D9, TBX19, TBXAS1,
TCERG1L, TCF3, TCF7, TCHH, TEAD1, TEAD2, TEAD3, TFAP2C, TFAP2E, TFAP4, TFR2, TGIF1, TGM1, TGM2, TGM3, TGM5, TH, THBS1, THBS2, THEMIS2, THOC6, TIA1, TIMP2, TINAGL1, TIPARP,
TIPE2, TJP2, TLDC2, TM4SF1, TM4SF19, TM4SF4, TMC8, TMCC1, TMCC3, TMEM100, TMEM130, TMEM131L, TMEM158, TMEM169, TMEM176B, TMEM184B, TMEM200A, TMEM200C, TMEM278, TMEM40, TMEM61, TMEM92, TMOD3, TMPO, TMSB10,
TNC, TNFAIP2, TNFRSF10A, TNFRSF10B, TNFRSF10C, TNFRSF10D, TNFRSF18, TNFRSF1B, TNFRSF25, TNFRSF8, TNFSF11, TNFSF12, TNFSF12-TNFSF13, TNFSF18, TNFSF4, TNFSF9, TNIP1, TNK2, TNNI2, TOX2, TP53RK, TP63, TP73, TPD52L2, TPM3,
TPM4, TPRG1, TPTEP2-CSNK1E, TREML2, TRIB2, TRIM17, TRIM29, TRIM35, TRIM38, TRIM46, TRIM59, TRIM8, TRIP10, TRPM2, TRPV1, TRPV2, TTC13, TTLL10, TUBA1A, TUBA1C, TUBB, TUBB3, TUBB6, TWF2, UACA,
UAP1, UBA2, UBE2C, UBE2E2, UBE2F, UBE2G1, UBE2L6, UBE2Z, UBQLN4, UCN2, UNC13D, UNC93B1, USP18, USP25, USP4, USP41P, USP6NL, UTP4, VAMP4, VASN, VAV1, VCAN, VOPP1, VPS41, VTCN1,
VWA5A, WARS1, WDFY1, WDFY4, WDR54, WDR76, WDR81, WNT10A, WNT16, WNT5A, WNT5B, WNT6, WNT7A, WRAP73, WT1, WTIP, XDH, XRCC5, XRCC6, YARS2, YBX3, YPEL1, YPEL2, YPEL3, YWHAH,
YWHAZ, ZBTB7A, ZBTB7C, ZC3H12D, ZCCHC14, ZDHHC18, ZDHHC2, ZFAT, ZFTA, ZFTRAF1, ZG16B, ZMYND10, ZMYND15, ZMYND8, ZNF217, ZNF365, ZNF469, ZNF532, ZNF598, ZNF608, ZNF622, ZNRF3, ZSCAN2, ZSWIM4, ZYX

Set: PMC5709060-pcbi.1005840.s015.xlsx-BRAF up-Mean Of The Median Expression Levels For NRAS- And HRAS-mutated Samples Shown In The Parenthesis Respectively Was Computed BRAF
Study: PMC5709060
